Spontaneous Pneumothorax
Homo sapiens, Harmonizome dataset DisGeNET Gene-Disease Associations

Pneumothorax occurring without traumatic injury to the chest or lung. (Human Phenotype Ontology, HP_0002108)

Link: https://www.disgenet.org/browser/0/1/0/C0149781
Set type: disease
Association: gene-disease associations curated from genetic association studies
Measurement: genetic association by data aggregation from genome-wide association and other genetic association studies

Genes (28):
- HLA-B (major histocompatibility complex, class I, B)
- DNAH11 (dynein axonemal heavy chain 11)
- HIF1A (hypoxia inducible factor 1 subunit alpha)
- PTGS1 (prostaglandin-endoperoxide synthase 1)
- HMOX1 (heme oxygenase 1)
- MMP2 (matrix metallopeptidase 2)
- FLCN (folliculin)
- MT-CO1 (mitochondrially encoded cytochrome c oxidase I)
- PSPN (persephin)
- TGFBR2 (transforming growth factor beta receptor 2)
- SERPINA1 (serpin family A member 1)
- MT-CO2 (mitochondrially encoded cytochrome c oxidase II)
- ERBB2 (erb-b2 receptor tyrosine kinase 2)
- FBN1 (fibrillin 1)
- FBLN5 (fibulin 5)
- COL3A1 (collagen type III alpha 1 chain)
- STXBP3 (syntaxin binding protein 3)
- PTGS2 (prostaglandin-endoperoxide synthase 2)
- GABPA (GA binding protein transcription factor subunit alpha)
- BPIFA2 (BPI fold containing family A member 2)
- MSMB (microseminoprotein beta)
- NFE2L2 (NFE2 like bZIP transcription factor 2)
- TGFB1 (transforming growth factor beta 1)
- REG1A (regenerating family member 1 alpha)
- PSPH (phosphoserine phosphatase)
- MMP9 (matrix metallopeptidase 9)
- GZMB (granzyme B)
- RIDA (reactive intermediate imine deaminase A)
